# dme-miR-278

Organism: Drosophila melanogaster
Source: miRecords validated targets

Validated targets (1):
- ex (expanded): PMID 16481470
